Organism: Homo sapiens
Source: Harmonizome dataset Achilles Cell Line Gene Essentiality Profiles
Set type: cell line
Association: gene-cell line associations by sensitivity of cell line to gene knockdown
Measurement: relative cell proliferation

Increased fitness (355):
PHF3, CYP11B2, ADPRH, SRRM2, RPL34, EIF5B, HNF1B, GEN1, RNF113A, UBQLNL, USP39, PRSS55, MICAL3, TNFSF14, NFATC2, RPS19, CD7, LTK, ETNK1, PIAS3, PAQR8, PSMB2, AQR, LOC100508408, RPL31,
SYT11, PMF1-BGLAP, CELSR1, FNTA, RPS3A, H4C9, ACTC1, BPGM, E2F3, RPS15A, BAG2, CHST14, BGLAP, PFAS, NODAL, CCR7, PEX3, INPP5A, SF3B2, KLRB1, SMARCA5, CPA1, ENTPD5, BIRC6, ZNF436,
GUCA2A, RPS13, EBF2, MSRA, RPS17, ELMO3, RPSA2, FOXC1, TRPS1, SLC14A2, NUCLEOLIN, RPS27A, DUXA, CNP, PAK5, DUX3, RPSA, MAP3K4, RPL23A, PAPPA2, SUOX, DHRS4L1, RUNDC3A, GPSM1, ZNF432,
GLP1R, PXK, ACSS1, RPS18, UPF1, OTX2, GDF2, CRELD1, AFG3L1P, MET, AP4S1, OPN5, KLK15, PHKG2, OLFML2B, RABGGTA, FZD8, SLC41A1, DSCAM, FNDC3B, JAG2, RPS8, MGAT1, H2AC20, TSG101,
HSD17B12, EIF3G, NME1, LHX8, PPP3CB, IMP4, BTF3, PPP1R9A, RTF1, ALDH1A1, SRP9, CCDC71, LAMB3, BTF3L4, ANKRD29, ATXN3, MSL2, MCM6, CNGB3, FADS6, PSMA3, ABLIM1, ARHGEF3, SCARF1, HDAC7,
SDK1, VARS1, POLR2D, CHD9, KLF13, WDSUB1, SLC28A3, OXSM, ANXA8, MMP2, SERPINB12, NXF1, H2AC13, SIX6, RPS15, PITRM1, UBB, PLCH1, RGSL1, DMTF1, GPX3, SMG1, CXCL11, FTH1P3, SLX9,
CDC5L, H1-8, GPX1, TMOD1, POU2F3, CTSB, CAPN7, ITGA4, KCTD7, IL1R1, FOXK1, DNAJC8, ZIC5, CLEC2D, NFIB, PKD2L2, GALNT3, ERF, PAFAH1B1, SCGB1A1, COL11A1, TRPM6, SERPINA12, E2F1, H2AC7,
MXD3, MEF2C, NDUFB2, TSC22D4, PDAP1, OR10S1, NUP107, TRIM41, LMNA, GTPBP3, IGF2BP1, CRX, NDUFB9, APAF1, RPS29, NUDT13, XPOT, NDUFAB1, MCHR2, PRTN3, RPS11, SYT9, CYP2W1, PLRG1, DTX1,
NAV3, VILL, GPR146, ZNF217, DMAP1, OR2T1, ZNF454, KDM4C, PPP1R7, CD209, H2AC6, ZNF143, SIM2, PTPRC, CUL5, NOG, H2AC25, KISS1, ZSCAN20, PSMA6, NUP160, SOX14, RPL7, DHX15, GRIN2B,
SLC25A18, ZNF585A, RRM1, HCK, SULT1C4, SEMA3D, H3C4, INSM1, NACA, H2AC16, CASP2, UBE2L3, VCP, FN3K, ALG5, PSMD9, ENC1, SCARA3, DDX18, ZRANB2, MELTF, SLC6A9, SLCO1B7, LEP, MAN1A1,
OR10J1, ACBD3, DHRS4L2, H2AC4, CALN1, SLC17A2, PHF11, MFAP1, POLR1C, RPS6KA3, ABL2, ELOC, GALNS, ZNF684, SRY, C1QA, COG3, NINJ1, U2AF1, DTNB, CALCR, TMPRSS13, MCM5, PCBP1, ARHGEF25,
AKR7A3, HMGCS1, KCNV1, PDHB, NACA4P, NLN, CNGA1, TSLP, SCD, APOO, EME1, ASPH, COQ8A, RAB20, EFEMP2, AHR, TPTE, TICAM2, PMM1, STK3, HRK, CARD9, CABP4, MNX1, ARHGDIB,
EVX1, SLAMF1, VEZF1, HSD11B2, PDE1A, CFD, EIF4E, GIMAP4, FOXH1, NTF3, CDC40, H2AC11, PSMB6, CDK11B, SF3A3, CAP2, LYVE1, HOXB4, OCM, LTBR, AHCTF1, GRK7, DDX46, LPGAT1, PPIA,
RPGR, ACCS, NDOR1, PCDHB5, USP32, RPS14, IL13, NRAS, IFNA13, TASP1, EMX1, GCKR, CSNK2B, ZNF329, CACNA1I, PRKCSH, TCEAL1, TRPM1, ZNF461, CRK, FLNB, SLC31A1, POLR3B, AKIP1, RNASEH2A,
ZNF571, PPIL1, LBR, API5, RND3

Decreased fitness (337):
SREBF1 TAS2R60 UBE2E3 INHBC REPIN1 PLXNC1 GPR32 CNTF DHTKD1 DIDO1 CYP3A43 EPB41 TTLL1 MYOC DNAJC16 RIMS3 GPR141 IVD MMP19 TM7SF2 UGDH HSD17B11 NLGN1 FFAR2 ANPEP
ZNF92 ASAH2 CD302 CPNE3 LY75-CD302 HCN3 BAG6 CD248 ZNF560 RORA FRAT1 ZNF227 UBAC2 GPRC5C ZNF568 CFLAR INPP4B DAP PDHA2 ZNF254 PTRH2 CIB4 MOCS2 OPN4 IL1RAP
ATP13A2 STRN4 ZNF513 HLA-DRB4 ACRBP PDCD6IP TAF1B MGAT3 USP14 LYAR MC4R ADGRG6 ZNF160 H1-2 SLC35E1 MOCS3 CST11 ZNF813 PTDSS2 MS4A14 AGBL2 KCNH8 ZNF599 OR10R2 OR2J2
STK17B RBKS MPG SLC4A9 ZNF707 CYB5A TP53BP1 ROCK1 HOXC5 BRF2 CCL25 ZNF322P1 ZFP91-CNTF PLXNA3 ZNF493 AZIN1 MBD3 ZIK1 CD72 CYLD SLK CES1 CBS TGFA DPP7
AASDHPPT MCTP1 HESX1 INSR RASA2 IL20 RPH3A E4F1 ZNF43 TADA3 PLSCR4 CXCR3 RAB3A ZNF460 CASP8 S100A13 RIOK1 OR2B2 PROC SSTR2 LIMD1 PITPNM1 TMPO STK17A ZNF792
CLPB ZNF681 ARL1 CWC15 RPS6KA1 R3HDM2 SEC23B ZNF322 TRIM6 APOBEC3H OR2H1 HTR6 ZNF775 F9 EHMT2 RASD2 ZNF729 DLX6 PNPLA8 HSPA4 SLC27A6 GABRB2 PLA2G4B TCERG1L BMP6
TAP2 OR3A1 ACTR3B PDCL BBX HK2 EBAG9 TLR4 RAB19 IKZF2 ABCA5 CIRSR COX10 BAAT ICOS YBX1 TSPOAP1 MBNL1 S100B DICER1 GDF10 INPP5F U2AF1L4 SLC29A3 MXD4
ELF5 IRF4 ACOX3 NOCT PPIL4 HTR1D SLC35H1 NR0B2 METRN PON1 H2AC17 PCDHA4 CELA1 OR2AK2 EPHA5 OR1G1 RTRAF FAM131B BCHE SPRED2 PQBP1 TFPI TMEM130 CST3 SEPHS1
DDX50 IGFBP5 PIP4K2C EBP NCOA2 SLC35E4 HK3 APOC3 EPHB1 CCNI BDH2 MTA3 NRP2 UTRN ZNF680 CD8B PAX9 CNTRL TGM5 PDCL3 ZBTB26 CCR8 STX1B HLA-DMB PI4KB
RAB5B ACTL8 SMPDL3A DGKA OSGEP PCDHAC1 DMBT1 PLK2 PCDHA2 SLC37A2 OR7E5P BST2 IL12RB1 GPR83 H1-9P TEX30 TEAD2 IDI1 CD3G DLG4 GPR174 NDUFB3 MUSK ZNF728 ZFP36L2
DMRT3 SLC10A4 OR8G5 MAPRE2 OR2L13 MAP2 RGS4 CAPN11 KRT1 ZNF566 FBXO3 RNF39 DCTN4 PDE6D CHRNB2 SLC6A8 AKAP3 DCT JMJD7-PLA2G4B JDP2 ATP8B1 CPA4 GRIA2 OSR1 RHOJ
ZNF248 SLC4A2 GUK1 ZNF525 PCDH17 MEST ZNF430 ARPC1B LANCL1 TRIM17 WFDC5 STS FMNL1 ARHGAP20 PLSCR2 TAS2R42 ZNF239 LHB SPTAN1 IFNA16 ALG6 COMT URM1 TRIM49 TECTA
SLC10A1 DEPP1 M6PR HNRNPA3 DLST GADD45G SSBP2 SEMA6D PCDHA6 ATP6V0D2 RETSAT WDR11 BMP2K ZNF845 ABR ZNF766 MAN2B1 SIAE UIMC1 ZNF250 ZNF624 PLXNA1 YWHAQ ECHS1 KCNN2
TCN2 TRAF3 SCO2 CDH6 KRT13 DIAPH2 ZNF117 MYL4 ULBP3 LDHB PRPSAP2 RGS16

Set: MM1S
Human B lymphoblast multiple myeloma cell line. (BRENDA Tissue and Enzyme Source Ontology, BTO_0003933)
